Organism: Xenopus tropicalis
Source: Alliance of Genome Resources disease annotations
Evidence codes: IEA electronic annotation

Associated genes (1):
- magi2 (membrane associated guanylate kinase, WW and PDZ domain containing 2): implicated via orthology, IEA based on MAGI2 (Hsa)

Disease: nephrotic syndrome type 15
A familial nephrotic syndrome that has material basis in homozygous or compound heterozygous mutation in the MAGI2 gene on chromosome 7q21.
Identifier: DOID:0080271
Synonyms: MAGI2-RELATED CONDITION; nephrotic syndrome 15; NPHS15
Parent terms: is a autosomal recessive disease; is a familial nephrotic syndrome
